Organism: Macaca mulatta
Source: Gene Ontology annotations
Aspect: biological process
Evidence codes: IBA biological aspect of ancestor; IEA electronic annotation

Genes annotated directly (3):
- ACO1 (aconitase 1): involved in, IBA; IEA
- CS: involved in, IEA
- ACLY: involved in, IEA

GO term: citrate metabolic process
The chemical reactions and pathways involving citrate, 2-hydroxy-1,2,3-propanetricarboxylate. Citrate is widely distributed in nature and is an important intermediate in the TCA cycle and the glyoxylate cycle.
Identifier: GO:0006101
Synonyms: citrate metabolism
Parent terms: is a tricarboxylic acid metabolic process
